SOX5
Homo sapiens, Harmonizome dataset Pathway Commons Protein-Protein Interactions

SRY (sex determining region Y)-box 5. This gene encodes a member of the SOX (SRY-related HMG-box) family of transcription factors involved in the regulation of embryonic development and in the determination of the cell fate. The encoded protein may act as a transcriptional regulator after forming a protein complex with other proteins. The encoded protein may play a role in chondrogenesis. A pseudogene of this gene is located on chromosome 8. Multiple transcript variants encoding distinct isoforms have been identified for this gene. [provided by RefSeq, Jul 2008] (NCBI Entrez Gene Database, 6660)

Link: http://www.ncbi.nlm.nih.gov/gene/6660
Set type: interacting protein
Association: protein-protein associations from low-throughput or high-throughput protein-protein interaction data
Measurement: association by data aggregation

Genes (15):
TTC1, PKM, SOX6, FTH1, SMAD1, MED27, SMAD7, APP, RPS2, CDC25A, SHOX, SOX2, SMAD5, CDK6, UQCRFS1
